Disease: Gall Bladder Diseases
Species: Homo sapiens
Database: DisGeNET, all sources
UMLS: C0016977
Class: Disease or Syndrome

Score below 0.1, mostly text-mined (42):
APOB, CCK, APOA1, APOE, ATN1, LEP, ABCB4, GLP2R, FLVCR2, CDKN2A, CDO1, CETP, CYP17A1, ERBB2, GPC3, GLP1R, GP2, HLA-DRB1, HOXD9, CXCL10, KRAS, MDM2, OPCML, PDK3, S100A8,
CXCL11, CXCL12, TFF3, TP53, VEGFA, EBAG9, UGT1A1, RCBTB1, NOD2, ABCG5, ABCG8, EHMT1, RBM45, GPBAR1, TTC39B, GOLGA6A, MIR21
